Organism: Mus musculus
Source: TFLink, small-scale evidence

Targets (1):
- Cga (glycoprotein hormones, alpha subunit): chromatin immunoprecipitation assay, inferred by curator [GTRD, TRRUST]; PMID 7708713, 29087512, 27924024, 19444006

Transcription factor: Lhx3 (LIM homeobox protein 3)
